# TGIF2LY

Organism: Homo sapiens
Source: Enrichr library BioPlex 2017
Set type: proteins that physically interact with the named protein or belong to its complex
Resource: http://bioplex.hms.harvard.edu/

Genes (23):
- AHCYL1 (adenosylhomocysteinase like 1)
- AHCYL2 (adenosylhomocysteinase like 2)
- ANKHD1-EIF4EBP3 (ANKHD1-EIF4EBP3 readthrough)
- ANKRD17 (ankyrin repeat domain 17)
- ARIH1 (ariadne RBR E3 ubiquitin protein ligase 1)
- CRBN (cereblon)
- DCAF16 (DDB1 and CUL4 associated factor 16)
- DPYSL2 (dihydropyrimidinase like 2)
- DPYSL5 (dihydropyrimidinase like 5)
- EIF2AK3 (eukaryotic translation initiation factor 2 alpha kinase 3)
- GMNN (geminin DNA replication inhibitor)
- IRGQ (immunity related GTPase Q)
- KLHL24 (kelch like family member 24)
- LRP5 (LDL receptor related protein 5)
- LRP6 (LDL receptor related protein 6)
- OGFR (opioid growth factor receptor)
- PBK (PDZ binding kinase)
- PDCD4 (programmed cell death 4)
- PGP (phosphoglycolate phosphatase)
- RALB (RAS like proto-oncogene B)
- TGIF2LX (TGFB induced factor homeobox 2 like X-linked)
- THNSL1 (threonine synthase like 1)
- UBXN7 (UBX domain protein 7)
